GO term: regulation of retinal ganglion cell axon guidance
Species: Danio rerio
Database: Gene Ontology annotations
Description: Any process that modulates the frequency, rate, or extent of retinal ganglion cell axon guidance, the process in which the migration of an axon growth cone of a retinal ganglion cell (RGC) is directed to its target in the brain in response to a combination of attractive and repulsive cues.
Identifier: GO:0090259
Parent terms: is a regulation of axon guidance
Regulates: regulates retinal ganglion cell axon guidance
Child terms with annotated genes: positive regulation of retinal ganglion cell axon guidance (1)
Aspect: biological process
Evidence codes: IGI genetic interaction; IMP mutant phenotype

Genes annotated directly (3):
- vax2 (ventral anterior homeobox 2): acts upstream of or within, IMP PMID:12538521
- vax1 (ventral anterior homeobox 1): acts upstream of or within, IMP PMID:12538521
- rbpms2a (RNA binding protein, mRNA processing factor 2a): acts upstream of or within, IGI with rbpms2b PMID:27974617

Further genes annotated to more specific terms (1):
atoh7
